Gene set: Genes significantly upregulated in p25 transgenic mice at 2 weeks post-induction of p25.
Species: Homo sapiens
Database: Enrichr library Enrichr Users Contributed Lists 2020
Set type: gene lists contributed by users
Resource: https://maayanlab.cloud/Enrichr

Genes (858):
A2M AAAS ABCA1 ABCC3 ABI3 ACACB ADAMTSL3 ADAP2 ADCY7 ADGB ADGRE1 AEN AIF1 AIM2 AKNA ALDH1L2 ALOX5 ALOX5AP AMHR2 ANG ANGPT1 ANKLE1 ANXA3 APBB1IP APOBEC1
APOBR AQP4 ARHGAP11A ARHGAP19 ARHGAP25 ARHGAP30 ARHGAP4 ARHGAP45 ARHGAP9 ARHGDIB ARPC1B ASAP3 ASF1B ASPG ASPM ATAD2 ATAD5 ATF3 ATP7B AURKA AURKB AXL B2M B4GALT1 BARD1
BAZ1A BBC3 BCL3 BFSP2 BIN2 BIRC3 BIRC5 BLM BLNK BORA BRCA1 BRCA2 BRIP1 BST2 BTC BTK BUB1 BUB1B C1QA C1QB C1QC C3 C3AR1 C4A C4B
C4B_2 CAPG CAPN3 CARD9 CASP1 CASP12 CASP3 CASP4 CASP5 CASP7 CASP8 CATIP CCDC80 CCDC88B CCHCR1 CCL18 CCL2 CCL3 CCL3L1 CCL3L3 CCL4 CCL4L1 CCL4L2 CCNA2 CCNB1
CCNB2 CCNE2 CCNF CCR5 CD14 CD180 CD22 CD274 CD300LF CD33 CD37 CD44 CD48 CD52 CD53 CD63 CD68 CD72 CD74 CD83 CD84 CD86 CD9 CDC20 CDC25A
CDC45 CDC6 CDCA2 CDCA3 CDCA7L CDCA8 CDK1 CDK2 CDKN1A CDKN2C CDT1 CEBPA CEBPD CENPA CENPE CENPF CENPH CENPI CENPK CENPM CENPN CENPO CENPS CENPS-CORT CENPU
CENPW CEP128 CEP152 CEP55 CEP72 CFAP70 CGAS CH25H CHAF1A CHAF1B CHEK1 CHEK2 CHST3 CHTF18 CIITA CIP2A CKAP2 CKAP2L CKS1B CKS2 CLEC5A CLEC7A CLIC1 CLSPN CMKLR1
CMPK2 CMTM3 CMTM7 CNN3 CNR2 COL15A1 COL16A1 COL2A1 CRISPLD2 CROCC2 CSF1 CSF1R CSF2RB CSF3R CST7 CTSB CTSC CTSD CTSH CTSL CTSS CTSV CTSZ CX3CR1 CXCL10
CXCL13 CXCL16 CXCL5 CXCL6 CXCL9 CYB561A3 CYBA CYBB CYBRD1 CYTH4 DAPP1 DBF4 DCXR DDIAS DDX11 DDX11L8 DDX12P DDX60 DEF6 DEK DENND1C DENND2C DEUP1 DHFR DHFR2
DHRS1 DHX58 DIAPH3 DLGAP5 DNA2 DNAH12 DNAH2 DNAJC9 DNMT1 DOCK2 DOCK8 DSN1 DTL DTX3L E2F1 E2F2 E2F7 E2F8 ECT2 EDA2R EGR2 EHD4 EIF2AK2 ELDR ELF1
ELF4 ELK3 ENDOU EPHA2 EPSTI1 ERAP1 ERCC6L ESCO2 ESPL1 EXO1 EXOC3L4 EYA4 F11R FABP7 FAM111A FAM167A FANCA FANCD2 FANCI FBXO48 FBXO5 FCER1G FCGBP FCGR2A FCGR2B
FCGR2C FEN1 FERMT3 FES FGD2 FGFRL1 FGL2 FGR FHOD1 FIGNL1 FLI1 FLNC FMNL3 FOSL1 FOXM1 FRRS1 FSBP GALNT15 GAS2L3 GBGT1 GBP1 GBP2 GBP3 GBP4 GBP5
GBP7 GCNT1 GEMIN6 GEN1 GFAP GGTA1 GINS1 GINS2 GINS3 GLDN GLIPR1 GLIPR2 GLYCAM1 GMIP GMNN GNA15 GNG5 GNG5B GNGT2 GPNMB GPR157 GPR179 GPR183 GPR34 GPR35
GPR65 GPR84 GRAP GRAPL GRHL3 GRN GSAP GSDMD GTSE1 GUSB HACD4 HAUS4 HAVCR2 HCAR2 HCAR3 HCK HCLS1 HELLS HELZ2 HERC6 HEXA HEXB HFE HHIP HJURP
HK2 HK3 HMCN2 HMGB2 HMMR HMOX1 HPGD HPGDS HPSE HVCN1 ICAM1 IFI27 IFI27L1 IFI27L2 IFI30 IFI35 IFI44 IFIH1 IFIT1 IFIT1B IFIT2 IFIT3 IFITM2 IFITM3 IGFBP2
IGSF6 IKBKE IKZF1 IL10RA IL17F IL1A IL21R IL33R INCENP INPP5D IP6K3 IQGAP3 IRAK4 IRF1 IRF5 IRF7 IRF8 IRF9 ISG15 ISG20 ITGA5 ITGAM ITGAX ITGB2 ITGB5
ITPRIPL1 ITPRIPL2 JAK3 JPT2 KBTBD7 KCNJ2 KCNK6 KIF11 KIF14 KIF15 KIF18A KIF18B KIF20A KIF20B KIF22 KIF23 KIF24 KIF2C KIFC1 KLHL6 KLK6 KNL1 KNSTRN KNTC1 LACC1
LAG3 LAIR1 LAIR2 LAPTM5 LAT2 LCP1 LCP2 LDLRAP1 LGALS1 LGALS3 LGALS3BP LGALS9 LGALS9B LGALS9C LGMN LHFPL1 LIF LIG1 LIN9 LIPH LMCD1 LMF2 LOXL3 LPCAT2 LPIN3
LRRN4CL LSP1 LTBP2 LTBR LY6E LY6G6E LY86 LY9 LYN MAB21L3 MAD2L1 MAFB MAN2B1 MAP3K14 MAPKAPK3 MASTL MCM10 MCM2 MCM3 MCM4 MCM5 MCM6 MCM7 MCM8 MDC1
MDFIC MELK MILR1 MIS18BP1 MISP MKI67 MLF1 MLPH MLXIPL MMP2 MMS22L MNS1 MPEG1 MRC2 MREG MSH5 MSN MTBP MX1 MX2 MXD3 MYBL1 MYBL2 MYD88 MYO1F
MYO1G NAGLU NAPRT NCAPD2 NCAPG NCAPG2 NCAPH NCF1 NCF1B NCF1C NCF2 NCF4 NCKAP1L NDC80 NECTIN4 NEDD1 NEK2 NEK3 NEK5 NFAM1 NFE2L2 NFKB2 NFKBIE NLRC5 NLRP3
NMI NPC2 NPL NSL1 NUAK2 NUF2 NUP43 NUPR1 NUSAP1 OAS2 OAS3 OLFM4 OLFML3 ORC1 OSMR P2RY13 P2RY6 P4HA3 PALB2 PARP10 PARP12 PARP14 PARP3 PARP9 PARPBP
PAX5 PBK PCLAF PCNA PDCD1 PDLIM4 PDPN PERM1 PGGHG PHF19 PHLDA3 PIDD1 PIEZO2 PIK3AP1 PIK3CG PIK3R5 PIMREG PKMYT1 PLA2G2F PLA2G4A PLA2G4C PLAU PLB1 PLCB2 PLCE1
PLCG2 PLD4 PLEK PLEKHA4 PLIN2 PLK1 PLK4 PLK5 PMAIP1 PMF1 PMF1-BGLAP PML POLA1 POLA2 POLD1 POLE POLK POLN POLQ PON3 PPP1R18 PRC1 PRIM1 PRIM2 PRKCD
PROS1 PRR11 PRRG4 PSD4 PSMB8 PSMB9 PSMC3IP PSME1 PSME2 PSRC1 PTAFR PTGES PTPN6 PTPRC PYCARD PYROXD2 RAB32 RAB3IL1 RAB7B RAC2 RACGAP1 RAD18 RAD51 RAD51AP1 RAD54B
RAD54L RARRES2 RASA4 RASA4B RASAL3 RASSF4 RBL1 RBM47 RECQL4 RENBP REST REXO5 RFC3 RFC4 RFC5 RGS10 RHBDF2 RHOG RHOH RHOJ RINL RMI2 RNASE4 RNF135 RNF213
RPA2 RPS6KA1 RRM1 RRM2 RSAD2 RTKN2 RTP4 RUBCNL RUNX1 S100A10 S100A16 S100A6 S1PR3 SACK1D SALL1 SAMD9L SAMHD1 SAMSN1 SAPCD2 SBNO2 SCML2 SCUBE3 SDC1 SEBOX SELPLG
SERPIND1 SERPINE1 SERPINF1 SERPINF2 SERPING1 SESN2 SGO1 SH3BP2 SHCBP1 SHISA5 SIGLEC1 SIGLEC24P SIGLEC6 SIGLECL1 SKA1 SKA2 SKA3 SKAP1 SLA SLAMF9 SLBP SLC11A1 SLC12A7 SLC14A1 SLC15A3
SLC16A3 SLC25A45 SLC29A3 SLC2A9 SLC37A2 SLC39A4 SLC43A3 SLC7A7 SLCO2B1 SLFN5 SMC2 SMC4 SNHG15 SNX20 SOCS1 SOCS3 SP100 SP110 SP140 SP140L SPAG5 SPC24 SPC25 SPDL1 SPI1
SPINT1 SPP1 ST14 STAG3 STAT1 STAT2 STAT3 STIL SYCE2 SYK SYNGR2 SYTL1 TACC3 TAGAP TAGLN2 TAP1 TAP2 TAPBP TBXAS1 TCF19 TCIRG1 TCN2 TEC TEDC1 TENT5A
TENT5C TEP1 TEX15 TGFB1 TGFBR1 TGFBR2 TGIF1 TGM1 THAP1 THEMIS2 THRSP TICRR TIFA TIFAB TIMELESS TIMP1 TIPE2 TIPIN TK1 TLR1 TLR2 TLR3 TLR4 TLR7 TLR9
TMCO4 TMEM106A TMEM119 TMEM140 TMEM176A TMEM176B TMEM236 TMEM273 TNFAIP2 TNFAIP8 TNFRSF10A TNFRSF10B TNFRSF10C TNFRSF10D TNFRSF11A TNFRSF12A TNFRSF13C TNFRSF14 TNFRSF1A TNFRSF1B TNFSF10 TNFSF8 TONSL TOP2A TOPBP1
TOR3A TOR4A TPBGL TPX2 TRAF3IP3 TRAF5 TREM2 TREML2 TRIM14 TRIM21 TRIM25 TRIM47 TRIM56 TRIM7 TSPO TTK TUBA1C TUBB6 TUBE1 TYMS TYROBP UBA7 UBE2C UBE2L6 UBE2T
UCP2 UHRF1 ULBP1 ULBP2 ULBP3 UNC93B1 UNG USP18 USP41P VAMP8 VASP VAV1 VCAM1 VIM VRK2 VSIR VWA3B VWA5A WAS WDFY4 WDHD1 WDR62 WDR76 XAF1 ZBP1
ZC3HAV1 ZCWPW1 ZFP36 ZFP69 ZGRF1 ZMYND15 ZNFX1 ZWILCH
